# plasma membrane bounded cell projection

Organism: Gallus gallus
Source: Gene Ontology annotations
Aspect: cellular component
Further genes annotated only to more specific terms: 1440
Evidence codes: IEA electronic annotation

A prolongation or process extending from a cell and that is bounded by plasma membrane, e.g. a cilium, lamellipodium, or axon.

Genes annotated directly: located in, IEA (26):
- PPP1R19B (protein phosphatase 1 regulatory subunit 19B)
- APC2 (APC2, WNT signaling pathway regulator)
- DRD1 (dopamine receptor D1)
- ACTN2 (actinin alpha 2)
- DMD (dystrophin)
- IQGAP3 (IQ motif containing GTPase activating protein 3)
- PDZD7 (PDZ domain containing 7)
- UTRN (utrophin)
- PPP1R9A (protein phosphatase 1 regulatory subunit 9A)
- KIF9 (kinesin family member 9)
- STX3 (syntaxin 3)
- ACTN1 (actinin, alpha 1)
- EPS8L2 (EPS8 like 2)
- MYO1A (myosin IA)
- APC (APC, WNT signaling pathway regulator)
- VAMP7 (vesicle associated membrane protein 7)
- PLXND1 (plexin D1)
- INPP5J (inositol polyphosphate-5-phosphatase J)
- SMO (smoothened, frizzled class receptor)
- IQGAP1 (IQ motif containing GTPase activating protein 1)
- PLCG1 (phospholipase C gamma 1)
- CRB2 (crumbs 2, cell polarity complex component)
- PPP1R19L (protein phosphatase 1 regulatory subunit 9 like)
- IFT46 (intraflagellar transport 46)
- ANKS4B (ankyrin repeat and sterile alpha motif domain containing 4B)
- ACTN4 (actinin, alpha 4)

Identifier: GO:0120025
Parent terms: is a cell projection
Child terms with annotated genes: ruffle (109); uropod (5); cilium (545); lamellipodium (133); pseudopodium (6); cell projection membrane (194); bleb (4); muscle cell projection (3); neuron projection (780); microspike (1); macropinocytic cup (1); glial cell projection (11); actin-based cell projection (160)
